thyroid cancer
Homo sapiens, Harmonizome dataset DISEASES Text-mining Gene-Disease Association Evidence Scores

An endocrine gland cancer located_in the thryoid gland located in the neck below the thyroid cartilage. (Human Disease Ontology, DOID_1781)

Set type: disease
Association: gene-disease associations from automated text-mining of biomedical literature
Measurement: association by text-mining

Genes (699):
TG, RET, CALCA, SLC5A5, PAX8, LGALS3, CHST14, TPCN1, SMUG1, PTCH1, TSHR, SST, NKX2-1, TP53, TPO, HRAS, PTEN, KRT19, NTRK1, CITED1, FOXE1, THRB, CHGA, AKT1, PTH,
CDH1, CCDC6, TRH, CCND1, MEN1, BRAF, PPARG, MIR221, PTTG1IP, ADAT2, TSHB, CALCB, SSTR2, CCKBR, NCOA4, PIK3CA, ZNF135, GDNF, MET, POMC, NRAS, ZHX2, EGFR, TFF3, KRAS,
PTTG1, MIR222, ENO2, ASCL1, ERC1, TCIM, TERT, GFRA1, WDR3, PSPN, SDHB, GAST, MTOR, SSTR5, SSTR1, DIO1, RASAL1, DIRC3, SDHD, AKAP9, SLC2A1, CASP3, IGF1, CDKN1B, FN1,
VEGFA, VEGFC, GRP, CCK, XRCC1, NIBAN1, RAP1GAP, AMD1, TNS1, NIM1K, MMP2, PCNA, RASSF1, TFG, TXNRD2, STT3A, PICALM, KDR, ZNF22, SYP, ESR1, PCSK2, OR4K5, SUCO, ZNF493,
BGLAP, LYPD1, RPS6KB1, SLC26A4, SERPINB3, SLC5A8, RTN4IP1, BIRC5, MIR146A, SSTR3, CD44, S100A4, MRO, QPCT, DIO2, TIMM17A, ZNF20, ZNF121, ADGRE5, SDHC, CTNNB1, SSTR4, ECM1, NRTN, ARTN,
GSTT1, GSTT4, DPP4, SLC25A32, NOTCH1, CXCL14, CDKN1A, KAT5, STAT3, XRCC3, GFRA3, MMP9, GNAS, PTPRJ, PLAU, THRA, NTS, AKT3, DUSP6, PSME3, TIMP3, DDI2, TCEAL4, SRC, KRT7,
TIMM44, AURKB, BAX, MUC1, MT1G, MPZL2, ANXA5, C6orf62, RXRG, RPIA, GSTM1, TMEM184C, CASP8, SCEL, CDKN2A, PGLS, NCAM1, CPSF2, TGFB1, GPR52, TGM4, CCNB1, MKRN2, ZNF367, FGF2,
XIAP, NAPSA, OPTC, NT5C1B, DEFB114, MTMR4, FUT4, MIR183, ARG2, XRCC2, ERBB2, OTUD1, VEGFD, TIMP1, SLC43A3, PTGS2, TRIM58, TMEM115, PLK1, THBS1, DHRS3, PDZRN4, MLNR, NDOR1, ESR2,
ANKRD46, INS, SEC62, FLT1, GSTA3, DEUP1, SMIM19, GSTA2, ALPG, ALPP, GSTA4, ALPL, GSTA1, HID1, RPS8, TMEM11, TAP1, CEACAM4, KTI12, DHX35, GSTP1, BCL2L1, SNAPC4, YTHDF2, MIR197,
DAP, DCT, TGM2, LCK, PAM, EBF3, SEM1, TNFSF10, STRN, SSH3, CD5, PARP1, TMSB10, AURKC, GAPDH, AKT2, NDRG2, GFRA2, COXFA4L2, NF1, GCG, GAGE1, DOK6, ADAMTS8, PRKAR1A,
NOCT, PTCH2, DDIT3, BCL2, S100A11, DOCK10, ACBD5, FHIT, FCGBP, DDA1, HNRNPA3, SLC16A5, ANKRD11, CCND2, OGFR, SLC34A2, CRH, CYP24A1, ATM, GDF15, HPGD, RLN2, SSH2, SHBG, HBA1,
GAGE12I, IDH1, COPS5, FRMD6, RASSF5, ZBTB5, CASR, FBXO9, SLC16A2, TMPRSS4, MRC2, CD68, FASLG, SYNGR2, HBA2, TRAF3, DNAJC6, HDAC9, HK1, TIMP2, EIF2AK3, MDM2, LSM7, KRT20, ZCCHC12,
PCM1, AXL, GAS6, CBX7, PIDD1, MADD, NOB1, ID1, FER1L4, CSNK1G2, MAPK3, GMDS, EDNRA, ENDOD1, B3GAT1, PROM1, RASAL2, PRRC2A, TES, PTHLH, SMAD4, SYT5, GOLGA3, HOOK3, EIF4EBP3,
PDPN, DUOXA2, TRAK2, TSPO, F8, PGR, AMY2B, NTRK3, MAGEA3, EPS8, CRABP1, LMOD1, ID3, SDF4, SFTPB, SLITRK5, NAALADL1, CA12, SELENOS, BTG1, FGF1, MT1X, TFCP2L1, THEM5, CASP9,
P2RX7, AXIN1, QPCTL, LGALS1, XKR4, MMRN2, BSG, CCDC80, CD34, TRHR, TM7SF2, TINF2, ANGPT2, HGF, MRPS31, SNX5, GLP1R, TAC1, FLT4, ALK, RB1, ALB, CREB3L2, RPH3AL, FGFR2,
CD4, SKP1, CHEK2, FOS, CCKAR, PRDX2, SKP2, ZIC1, SPP1, ADAP1, PAM16, OCIAD1, S100A6, CKS2, THY1, VIP, PKN1, DNTT, SNAI2, JUN, IARS1, GLI1, IQGAP3, PTMS, SHH,
SLA, INSL4, TWIST1, HOOK2, IMPACT, DAPK1, ANAPC4, CAV1, YAP1, EMSY, SLC16A6, THADA, TKTL1, CHGB, ILK, GOLGA5, CDK1, EPCAM, SPATA13, OGG1, INTS5, H3-7, FOXP3, MMP1, LEP,
SLITRK6, GNB1L, CREB1, TLCD3A, DUOX1, RUNX2, BMF, LIMD2, ABCG2, H3-3B, H3-3A, P3H2, PIEZO1, STK3, PTPRC, SPATA19, PEBP1, SERPINB6, SMS, FLT3, FLNB, MPPED2, CXCL12, IL1B, SRGAP1,
WWTR1, ALCAM, IGF1R, CDC25B, SEC61A1, CAV2, ACTB, CEACAM6, MCM7, MPIG6B, KRT8, DUSP26, RSPO3, TNFSF14, CXCL10, MCM8, FLRT3, KLF17, PSME2, DPPA2, TAF12, HSP90AA1, ANXA1, DOK4, NGF,
CAPZB, SMO, PAK1, ID4, TRIM2, MLEC, PXN, ITGAV, DUSP5, NECTIN1, PTER, RASSF7, CDC23, CTSB, MEMO1, GADD45GIP1, ITGA2, CLDN1, TESC, TNFRSF11B, HNF4A, FAP, EVX1, ACTG1, RASSF8,
HS6ST2, ZFP36L2, SLC5A6, CTNS, NDRG3, IL2, NR4A1, CLDN7, CDX2, ZNF331, PPM1E, COL18A1, DPP7, SORBS2, COX4I2, TYRO3, DNAAF11, SNAI3, TDG, CDC73, MMP11, RHOB, MCM3, SOX2, PDCD5,
YWHAB, GPHA2, TLR10, PDE1C, MIR10A, CEACAM7, GABRR1, UBN1, PRKAR1B, SCG2, C1QBP, PGPEP1, LGALS8, NPNT, CAMK2N1, NELL2, GABBR2, WDR1, RNF11, PAK5, NINJ1, ELF3, INTU, MUC15, MIR346,
ZNHIT2, PDPK1, HNRNPF, ZNF197, ACSBG1, LCMT2, SDHAF2, QPRT, IAPP, SLC2A3, CALCR, EBF1, XPO5, AK6, CLDN10, FLNA, IGHV4-39, FOXP1, RAB23, CDK5R1, IGHV3-9, GHSR, MALT1, BCL6, TEF,
CDC25A, CDC25C, IL7, AICDA, PAX5, BIRC3, TIA1, FRS2, GBP2, PRRX1, HIPK3, DNPEP, PDLIM3, KIF23, DHX15, CCL17, FGF13, APOC1, YARS1, SNAI1, ZMYM3, KTN1, MPP3, PAX2, PRKCE,
USP22, TNFAIP8, HOXB9, PIWIL2, PAPSS2, PTPRU, SEPTIN7, CRK, CAPN5, NLN, PDLIM5, CXCR4, EPHB4, IL1RAP, NDRG4, CXCL9, HOXB5, ITCH, RAB2A, FGFR3, TP53INP1, TUBA1B, PDE6D, MARK2, CSF1,
STPG1, PDE9A, MIR31, CXCR3, HOXC4, KRT1, HLA-G, HOXD4, DIO3, UNC5C, TRIP10, RIPK3, RXRB, PDZD4, GART, NOP53, STIP1, TPM3, EDNRB, LDB1, MIB1, GAB1, MIR130B, GDF10, CT45A1,
FMN2, TBX4, CDC7, RNPEP, HNRNPD, RASSF10, NR2F6, INSL5, RBX1, CDH6, ALLC, NXT1, SERINC5, NDRG1, LEMD1, DUOXA1, RASIP1, BMPR1B, DKK4, MED1, RASSF6, GHRL, IKBKB, ENPP2, SERPINB9,
TENM1, AFM, RAP2A, CEACAM1, NTRK2, UCN3, ANXA2, SMAD6, TFF1, GRAP2, CX3CL1, ANOS1, EMD, GRIN3B, ARAF, MAPK9, GNPDA1, RAMP3, VILL, EPHA5, RARB, ADRA1B, ULBP2, GRB2
